Relations of Homo sapiens CSF2RA in curated interaction databases, through Pathway Commons

CSF2RA interacts with CHUK (HPRD) [PMID 12637324]; CSF2 (IntAct/DIP/BioGRID/HPRD) [PMID 2555171, 7957082, 10572088, 18692472, 27396825]; CSF2RB (IntAct/DIP/HPRD) [PMID 9211889, 18692472, 27396825]; FATE1 (IntAct/BioGRID) [PMID 25416956]; IKBKB (IntAct/BioGRID/HPRD) [PMID 12637324, 25241761]; IL1R1 (BioGRID) [PMID 7499252]; KIT (IntAct/BioGRID/HPRD) [PMID 16760463, 25241761]; LYN (HPRD) [PMID 8943427]; PIK3R1 (IntAct/BioGRID/HPRD) [PMID 12538575, 17474147]; RPSA (HPRD) [PMID 14614142]; SDC2 (BioGRID) [PMID 10734053].
CSF2RA is in a complex with CSF2 (IntAct/CORUM) [PMID 9516124, 12393492, 14681455, 15561601, 18692472, 23046136 and 1 more]; CSF2RB (IntAct/CORUM) [PMID 9516124, 12393492, 14681455, 15561601, 18692472, 23046136 and 1 more]; JAK2 (IntAct) [PMID 9516124, 12039028, 14681455, 15541651, 18692472, 23046136 and 1 more].